Organism: Homo sapiens
Source: Enrichr library Rare Diseases AutoRIF ARCHS4 Predictions
Set type: genes associated with a disease
Resource: https://amp.pharm.mssm.edu/geneshot/

Genes (200):
ACP5, ADA2, ADAM8, ADCY7, ADGRE2, ADORA2A, ADPRH, AIF1, ALOX5, AMPD3, AOAH, AP5B1, APOBR, ARAP1, ARHGAP30, ARHGAP4, ARPC1B, ARRB2, BCL3, C1QA, C1QC, C3AR1, C5AR1, CAPG, CCR1,
CCR5, CCRL2, CD14, CD163, CD4, CD48, CD53, CD68, CD84, CD86, CEBPB, CH507-9B2.1, CHST11, CMKLR1, CREG1, CSF1R, CSK, CTSB, CTSD, CTSH, CTSS, CTSZ, CXCL16, CYBA, CYBB,
CYTH1, CYTH4, DHX58, DOCK2, EFHD2, EHD1, ELF4, EMILIN2, FCER1G, FCGR2B, FCGRT, FERMT3, FGR, FMNL1, FPR3, FTL, GBP2, GM2A, GMIP, GNAI2, GPR84, GPSM3, GRB2, GRN, HCK,
HCLS1, HK3, HLA-A, HLA-B, HLA-DMB, HLA-DPB1, HLA-DRB1, HLA-E, ICAM1, IFI30, IFNGR2, IL10RA, IRF5, ITGAM, ITGAX, LAPTM5, LCP1, LCP2, LGALS9, LGMN, LILRA6, LILRB1, LILRB2, LILRB3, LILRB4,
LILRB5, LITAF, LRRC25, LSP1, LYN, MAN2B1, MGAT1, MMP19, MMP9, MOB3C, MPEG1, MS4A7, MSC, MX2, MYD88, MYO1G, MYO9B, NCF1, NCF1C, NCF2, NCF4, NCKAP1L, NFKB1, NFKB2, NFKBIE,
NINJ1, NOD2, NPL, OGFR, OSCAR, PARP10, PARVG, PIK3AP1, PIK3R5, PILRA, PLAUR, PLCB2, PLEKHO1, PLEKHO2, PPM1M, PPP1R18, PRKCD, PSAP, PTAFR, PTPN6, PTPRE, RAB7B, RAPGEF1, RASSF5, RELB,
RELT, RHOG, RIN3, RNF19B, RPS6KA1, SAMHD1, SBNO2, SECTM1, SH3BP1, SIGLEC1, SIGLEC9, SIRPA, SLC15A3, SLC2A6, SLC43A2, SLC7A7, SPI1, SQOR, SRC, STAB1, STAT6, STX11, STXBP2, SUSD6, TAP1,
TBXAS1, TCIRG1, TFEB, THEMIS2, TICAM1, TLR2, TLR8, TMEM127, TNFAIP2, TNFRSF14, TNFRSF1B, TNFSF13, TNIP1, TOM1, TPP1, TRAF1, TYMP, TYROBP, UNC93B1, VASP, VAV1, VSIG4, WAS, WIPF1, ZC3H12A

Gene set: Disseminated infection with mycobacterium avium complex
